GO term: microtubule plus-end directed mitotic chromosome migration
Species: Schizosaccharomyces pombe
Database: Gene Ontology annotations
Description: The cell cycle process in which chromosomes that are laterally attached to one or more mitotic spindle microtubules migrate towards the spindle equator via plus-end-directed movement along the microtubules. This process is part of mitotic metaphase plate congression.
Identifier: GO:0099606
Synonyms: plus-end directed chromosome gliding
Parent terms: is a microtubule-based movement; is a chromosome localization; is a establishment of localization in cell; is a establishment of organelle localization; is a mitotic cell cycle process; part of mitotic metaphase chromosome alignment
Aspect: biological process
Evidence codes: IGI genetic interaction; IMP mutant phenotype

Genes annotated directly (2):
- cut7 (kinesin-5 family plus-end directed microtubule motor, bimC subfamily Cut7): involved in, IGI with mad1 PMID:26258632
- mad1 (mitotic spindle checkpoint protein Mad1): involved in, IMP PMID:26258632
